# regulation of presynapse assembly

Organism: Macaca mulatta
Source: Gene Ontology annotations
Aspect: biological process
Evidence codes: IBA biological aspect of ancestor; IEA electronic annotation

Any process that modulates the frequency, rate or extent of presynapse assembly.

Genes annotated directly (4):
- LRFN5 (leucine rich repeat and fibronectin type III domain containing 5): involved in, IBA; IEA
- LRRC4B (leucine rich repeat containing 4B): involved in, IBA
- LRFN4 (leucine rich repeat and fibronectin type III domain containing 4): involved in, IBA; IEA
- GPC4 (glypican 4): involved in, IBA

Genes annotated directly: involved in, IEA (15):
- WNT3A (Wnt family member 3A)
- CBLN1 (cerebellin 1 precursor)
- SLITRK3 (SLIT and NTRK like family member 3)
- IGSF11 (immunoglobulin superfamily member 11)
- IL1RAP (interleukin 1 receptor accessory protein)
- LRRTM3 (leucine rich repeat transmembrane neuronal 3)
- IL1RAPL1 (interleukin 1 receptor accessory protein like 1)
- SLITRK2 (SLIT and NTRK like family member 2)
- MDGA1 (MAM domain containing glycosylphosphatidylinositol anchor 1)
- WNT7A (Wnt family member 7A)
- SNCA (synuclein alpha)
- NTNG2 (netrin G2)
- IL1RAPL2 (interleukin 1 receptor accessory protein like 2)
- APP (amyloid beta precursor protein)
- EIF4G1 (eukaryotic translation initiation factor 4 gamma 1)

Identifier: GO:1905606
Synonyms: regulation of presynapse biogenesis; regulation of presynaptic terminal assembly
Parent terms: is a regulation of synapse assembly; is a regulation of presynapse organization
Regulates: regulates presynapse assembly
